Organism: Mus musculus
Source: CellMarker 2.0
Tissue: Lung
Condition: normal

Marker genes (1):
- Sox9 (SRY (sex determining region Y)-box 9): review (PMID 30427276)

Cell type: Acinar cell, Lung
Cell Ontology: CL:0000622
Papers: Building and Regenerating the Lung Cell by Cell. Physiological reviews 2019 (PMID 30427276)
